Breast_Sabatier10_368genes
Homo sapiens, GeneSigDB

Supplementary Table 3: List of 368 genes differentially expressed

Tissue: Breast
Study organism: Human
Platform: affy_U133Plus2
Source paper: PMID 20490655, ST31

Genes (364):
ADAM8, EXTL2, DDR2, AC008074.1, UACA, CYBA, CENPA, BTN3A3, PERP, SPOCK1, NOC3L, MICB, PALM2AKAP2, TIAL1, MCM10, PSMB10, TREX1, ADORA2A, ZFP42, ACSL3, SLC2A6, ZNF385D, GTF2I, SLC4A3, GRK3,
HSPA4, FOXJ2, TNFRSF1B, ABCC4, PSMG4, KBTBD8, PPP1R1B, RIMKLB, NOSTRIN, CAV1, SLIT3, PCSK6, BOC, ERO1B, TMEM61, EFNA3, ELAPOR2, RGS5, MINPP1, RGS1, SMTN, PNKD, DAZAP1, CEP41, RGS4,
DRAM1, CALD1, MPRIP, INTS13, MKI67, RABGAP1, PLSCR3, SIAH2, NPR3, SEMA5A, ENDOD1, RP11-551L14.1, PRR13, MBOAT2, MAGOHB, SMIM10L2A, BUB3, ZCCHC9, H2AC8, AOPEP, FAP, TRAF3, PARVB, TRAFD1, ACVR1,
DLC1, PQBP1, CX3CR1, TLR2, PDE5A, CD81, APOE, C1orf174, AQP1, NME7, CNPY4, BTN3A1, TAP1, IRF1, TMEM134, MIMS2, ENPP1, SPRED2, OBSL1, DACT3, NFKB2, RCAN1, AHNAK, CNN2, DIPK1B,
FBXL14, FHL1, EDN2, ASPHD2, STAT1, LARS1, CHCHD1, H2AC6, PLCL2, NFKBIE, KLHDC10, ANO1, MYL9, FBL, LIN28A, PDGFD, BIRC3, STARD13, IL15, BGN, ZFYVE1, NFE2L3, MCMBP, CHMP3, DNAAF9,
PSMA5, DRC9, AOC3, NAV3, DNAJC9, ETV6, SLC7A1, EDNRA, GABPB1, TNFRSF14, PHB2, DTX3L, ELL, ME2, IL32, VCAM1, ICAM1, KIDINS220, DDAH1, MRTO4, POGLUT1, FLNA, SAV1, ZMIZ2, ABC12-49244600F4.3,
CASS4, GRWD1, WARS1, SKAP1, MAGI3, PSAP, RARS1, CDCP1, KANK2, RILPL2, MAP2K1, C2CD2, ITGB7, ITGB5, MMGT1, NPR2, PARP8, NSMCE4A, PTPRZ1, ECE2, SORT1, SOD2, ATL1, RFX5, C1RL,
STAMBPL1, MYNN, RNF207, TMEM192, PICALM, ADAMTS12, STYK1, FKBP9P1, NDUFV1, MDFI, ETV7, HEATR1, LAMA2, SGPL1, TAGAP, KATNAL1, YBX3, SNAI2, CCDC69, ANXA7, AIM2, VSNL1, SNURF, VPS37D, PCDH18,
SRGN, ACTG2, PIM2, KCNMB1, EME2, MYH10, IL15RA, FOXM1, RFLNB, SOCS3, LAG3, CBS, GALM, TUBG2, CGAS, PPIF, GLRX, ZNF625, CASP10, TYMP, TYSND1, ACTN1, PLGRKT, MXRA8, RAP2B,
C1S, PSMB8, FBRSL1, ABCA3, AGPAT2, ERAP1, MXRA7, PUS1, NCOA1, TTC28, PTPN21, COPZ2, TCOF1, ANKRD22, GBP5, GPC1, CACHD1, RPS21, GZMA, TLN2, SNX21, PSMB2, GABBR1, LAP3, NOP16,
ATP8A1, U47924.19, CUL2, PPP1R15B, NBN, PARVA, ISCU, HSH2D, CAPN2, AC027612.6, ZNF512B, GYG1, FLNC, RUNX1, TAGLN, COPS8, XXBAC-BPG246D15.9, THBS4, TTC3, NOP2, SRPX2, TGFB1I1, KLRC1, AIFM2, SPEG,
CADM1, PPA1, MYH9, IL27RA, FSTL1, EPB41, ACSL5, AFG2B, FERMT2, CLEC7A, LGR6, RELB, CDCA3, CEBPD, GSTA1, MSRB3, C1orf116, NR1H3, LINC00312, RCL1, TEAD4, H4C12, BMAL2, E2F5, DAAM1,
ERBB4, SH3PXD2A, RTN4, NME3, HERPUD1, H19, MAPK7, RP11-691N7.6, CTNND2, PSMB9, PTPN6, RIT1, LIMS2, FERRY3, IL12RB1, SEC23IP, CAVIN1, HSPG2, CLEC2D, TAPBPL, GTSE1, MIR155, XPNPEP1, EPHA3, CNIH3,
TIMP3, FAM53B, CCDC88C, CCDC15, CTSS, DHX34, MYO7A, MYLK, FBXW2, KCTD1, SCML1, CARD19, PHF19, IFI30, IGLC2, M6PR, TNFAIP2, CEP55, AC124303.3, H4C8, IRAG1, PRICKLE1, CD38, TPM2, PCOLCE2,
MTSS1, ZCCHC24, ACTA2, DDX50, NCF1, SNORA16A, TRABD, NUP93, SLC4A1AP, TOP6BL, CALHM6, C9orf72, RASGEF1A, GBP4
